Compound: Deoxycorticosterone acetate
Species: Homo sapiens
Database: DSigDB
Evidence: approved drug, PubChem bioassay activity

Targets (5):
- AR (androgen receptor): Potency 0.0301 uM; Ratio Potency (uM) 0.0301065 uM; Potency 9.4392 uM
- CHRM4 (cholinergic receptor muscarinic 4)
- ESR1 (estrogen receptor 1): Potency 4.2163 uM
- NR3C1 (nuclear receptor subfamily 3 group C member 1): Potency 0.8485 uM
- NR3C2 (nuclear receptor subfamily 3 group C member 2)
